hemorrhoid
Homo sapiens, Rat Genome Database disease ontology annotations

A pelvic varices that is characterized by swollen, inflamed veins around the anus or lower rectum.

Identifier: DOID:9746
Synonyms: hemorrhoidal disease; hemorrhoids
Parent terms: is a anus disease; is a skin disease; is a pelvic varices
Evidence codes: EXP inferred from experiment

Genes annotated directly (1):
- PON1 (paraoxonase 1): EXP from CTD PMID:19022366
